GO term: deoxyuridine phosphorylase activity
Species: Gallus gallus
Database: Gene Ontology annotations
Description: Catalysis of the reaction: 2'-deoxyuridine + phosphate = 2-deoxy-alpha-D-ribose 1-phosphate + uracil.
Identifier: GO:0047847
Parent terms: is a pyrimidine-nucleoside phosphorylase activity
Aspect: molecular function
Evidence codes: IEA electronic annotation

Genes annotated directly (2):
- UPP1 (uridine phosphorylase 1): enables, IEA
- UPP2 (uridine phosphorylase 2): enables, IEA
